Organism: Homo sapiens
Source: Harmonizome dataset TargetScan Predicted Nonconserved microRNA Targets
Set type: microRNA
Association: target gene-microRNA associations predicted using nonconserved miRNA seed sequences
Measurement: association by computational motif search

Genes (374):
ZNF708, ZNF799, POLM, ZNF257, TMEM67, MTERF3, ZNF493, TWSG1, DNA2, NSUN3, ZNF443, GTF2H2, SLC38A2, DACT1, ZNF680, GTF2H2C, ZNF736, GTF2H2C_2, KATNA1, POGLUT2, ZNF721, TMA16, TDO2, EZH2, DIO1,
DDX53, SLC15A2, PHF6, URB2, ST8SIA6, ZNF92, ITPA, TLK1, TOPORS, PINK1, HMOX1, CAV3, AGGF1, GBE1, SAMD9, SLC66A3, KCNMB3, ALDH16A1, TEX101, IFT70A, SENP6, CILK1, TXNDC16, ZPBP2, KIAA0408,
DPH6, STEAP3, SURF1, MTTP, NPHP3, LEPR, SPTLC3, DOCK3, PKP1, GRSF1, GNL1, SEMA6D, CROT, TNFSF11, ZCCHC4, SELENOP, CCDC144A, GHITM, UBXN8, SFT2D3, COX18, TMPRSS7, KRT35, MYO19, KIAA1217,
WAPL, LIN9, LRRC8D, SLC4A5, PLD1, GPC5, FNDC1, SLC25A27, ASXL1, YOD1, BAG3, AGO4, ARMH4, LAMA4, PDE5A, PSMA8, FN3KRP, ZNF302, ATP8A1, HECTD2, CHRNB1, EFHC2, TMEM65, RPAIN, PELO,
ZDHHC5, SCO1, TMEM154, WDR77, TRIQK, ATCAY, SLC39A12, FPR3, CNNM3, LINC03042, PLXNC1, ZNF695, FOXL2NB, ARHGAP40, GDAP1, MS4A2, BICD2, RTN1, NALCN, DBT, TET1, HPS3, YME1L1, HPSE, VPS13C,
DHX40, ANK3, FERRY3, ACSL4, ZNF483, IKBIP, LHPP, TOMM20, CASS4, GLRB, NT5DC1, CLEC7A, TRIM13, PTTG1IP, FZD4, COL4A6, CLEC4E, C5orf24, PROSER1, YES1, RBMX2, TBP, EPCIP, KTI12, NAB1,
PCNA, ABCC9, CYB5B, LAMA3, PCDH15, GOPC, PBX2, MRPL9, TJP2, IPO11, HMGB2, UBA5, CXCL14, PEX13, CTSO, SERF2, EYS, PPM1A, RAP1GDS1, ORAI3, MEF2C, SCAMP1, BET1, SIGLEC8, PRPF39,
PTPRN2, GUCY1A1, ATF1, DPY19L4, HBS1L, SLC7A11, ZNF681, UNC13C, ZNF682, NFE2L3, ADGRG6, VGLL3, C8orf34, WDR47, SETD4, SMC4, CHP2, RNF149, DYNLT3, SIAE, TNKS2, MAST4, FHIT, SOWAHC, WDR48,
ZMYND11, AMHR2, SLC33A1, CCT6B, MED17, SV2A, DENND1B, SLC25A51, TSLIG3A, CHRAC1, DCBLD2, SRP19, TREM1, TMEM64, EIF2AK2, MCM8, DISC1, ELAPOR1, ZNF438, LCA5, ZNF236, ICA1L, SNX18, TMEM87A, EEIG2,
CACHD1, MPHOSPH9, ERCC6, MBTPS1, SNRNP27, CNTN3, CSF1R, ATG4C, HAS2, FIGLA, DEUP1, GOLT1B, ZNF607, ANO5, LINC02914, SKA3, ZC3HAV1, ZBTB24, RUFY2, C18orf63, BACH1, CKAP2, AMPD3, ASPH, CXCL2,
SNX33, ALG13, PPP1R3C, UBA6, ARPC2, PTPN14, POP1, FAM169A, SUCLA2, EXTL2, LSM14A, BCLAF1, DLX3, TLR4, HTR3A, RAB11FIP5, YTHDC1, ZFP28, ITM2A, ABTB3, PLPPR4, FBXO30, CPT1A, SKAP2, LMO7,
CYRIB, SASS6, IMPA1, HACD4, ASB14, HERPUD1, SLC25A21, SLC26A4, GLRA1, PGM2L1, SMAD9, ANP32E, ATPAF1, COMMD8, IL7, ACKR3, MED12L, TMED2, C2CD5, TAS2R20, ZNF43, ASXL3, GKAP1, BMP3, FLVCR1,
BDKRB2, GRHL1, TMSB4XP8, CAVIN4, SYCE1, SLC35G3, MCL1, RAB17, CLDN11, AKAP10, ZMAT3, ZNF492, ELOC, SLC2A11, SEC14L5, ZNF599, ANKRD13A, HMGN3, ST8SIA1, ATMIN, ARMC10, PPP1R17, IVNS1ABP, PKIB, DGAT2L6,
PRKAR2B, NDUFB4, RAC1, NFIA, ADAMTS5, TTC39B, PDSS2, ATAD2, AK3, XKR9, KIF3C, IL6, SCP2, KRTAP4-5, CD2AP, OIP5, ZFYVE28, TSHZ3, NSD2, MAGEB16, THBS1, TET2, LYPD6, PEAR1, NEK9,
PAPLN, ARL4A, BTN3A1, MRPL42, CERS3, SLC25A52, ZCCHC2, SLC6A3, RPL36A-HNRNPH2, CMPK2, LRCH1, CEP72, B3GLCT, CD109, HNRNPH2, CTXN3, DENR, PDHX, MRPL33, SURF4, TUBB1, SUB1, FPGT, EREG

Set: hsa-miR-217
Link: http://www.targetscan.org/cgi-bin/targetscan/vert_70/targetscan.cgi?mirg=hsa-miR-217
